sex cord-gonadal stromal tumor
Rattus norvegicus, Rat Genome Database disease ontology annotations

A reproductive organ cancer that is located in the sex cord-derived tissues of the ovary or testis and derives from granulosa cells, Leydig cells, Sertoli cells, and fibroblasts.

Identifier: DOID:192
Synonyms: gynandroblastoma; gynandroblastomas; sex cord-gonadal stromal tumour; sex cord-stromal neoplasm; sex cord-stromal tumor; sex cord-stromal tumors
Parent terms: is a reproductive organ cancer; is a Gonadal Tissue Neoplasms
Child terms with annotated genes: ovarian sex-cord stromal tumor (2); Leydig cell tumor (15); Sertoli-Leydig cell tumor (3); granulosa cell tumor (28); Sertoli cell tumor (2); testicular sex cord-stromal neoplasm (4); Ovarian Gynandroblastoma (1); Thecoma (1)
Evidence codes: ISO sequence orthology

Genes annotated directly (1):
- Inha (inhibin subunit alpha): susceptibility, ISO PMID:8090730

Further genes annotated to more specific terms (44):
Akt1, Amh, Bmp4, Ccnd2, Cdk4, Cdkn1b, Cdkn2a, Cdkn2b, Cga, Cmklr1, Ctnnb1, Dicer1, Esr1, Fancf, Fhit, Flt1, Foxl2, Fshr, Gnai2, Gnas, Kit, Lepr, Lhb, Lhcgr, Mgmt,
Pdgfa, Pdgfb, Pdgfra, Pdgfrb, Prkaca, Prkar1a, Prkar2b, Prl, Prmt5, Ptgs2, Rarres2, Sgk1, Smad1, Smad5, St14, Stk11, Tert, Vegfa, Wif1
